# GOBP_REGULATION_OF_TRANSMEMBRANE_TRANSPORTER_ACTIVITY

Organism: Homo sapiens
Source: MSigDB 2026.2.Hs, GO biological process

regulation of transmembrane transporter activity

Members (73):
SLN PRRT1 GOPC KCNE2 CRHR1 LRRC55 GPR35 STIMATE PLN CACNG8 STIM2 CALM1 STAC3 TRPC6 UBQLN1 ATP2A1 HPCA STAC SPHK2 TCAF1 CRHBP TLR9 ADAM23 LRRC26 EDNRA
ASPH STAC2 SELENON ADAM22 ANK3 SCN1B NIPSNAP2 CTSS ACTN4 CACNB3 MINK1 CRACR2A STIM1 KCNE1 WNK2 TCAF2 CASQ1 CACNG2 CACNG5 CNIH2 VAMP2 CACNA1F CALM3 KCNE3 EDN1
CRH LGI1 CACNG4 CBARP OPRM1 LRRC38 ATPSCKMT CHP1 CALM2 CNIH3 WNK3 FMR1 KCNQ1 LRRC52 KCNRG TESC DAPK1 FGF13 CAMK2D FGF12 CACNG7 CACNG3 STRIT1

Exact source: GO:0022898
